Compounds and their targets, DGIdb
Organism: Homo sapiens
Each line gives the genes, then the name.

ADAM33 (inhibitor; GuideToPharmacology); ADAM17 (inhibitor; GuideToPharmacology) -> IK-862
ADAM33 (inhibitor; GuideToPharmacology); ADAM8 (inhibitor; GuideToPharmacology) -> INCB3619
ADAMTS1 (inhibitor; GuideToPharmacology) -> COMPOUND 12C [PMID: 16516466]
ADAMTS4 (TTD) -> 1607004-34-1
ADAMTS4 (TTD) -> US9206139, 4
ADAMTS4 (TTD) -> US9206139, 5
ADAMTS5 (TTD) -> AGG-523
ADAMTS5 (inhibitor; ChEMBL, GuideToPharmacology) -> ALDUMASTAT
ADAMTS5 (inhibitor; GuideToPharmacology); ADAMTS4 (inhibitor; GuideToPharmacology) -> COMPOUND 15C [PMID: 21536437]
ADAMTSL4-AS1 (CIViC) -> MCL-1 INHIBITOR MIK665
ADAMTSL4-AS1 (DTC) -> SJ000036432
ADAMTSL4-AS1 (DTC); GMNN (DTC); HSD17B10 (DTC) -> GNF-PF-3955
ADAMTSL4-AS1 (TTD) -> Biphenyl carboxylic acid derivative 1
ADAMTSL4-AS1 (TTD) -> PMID27744724-Compound-3
ADAMTSL4-AS1 (TTD) -> PMID27744724-Compound-Fomula2
ADAMTSL4-AS1 (TTD) -> Biphenyl carboxylic acid derivative 2
ADAMTSL4-AS1 (TTD) -> PMID27744724-Compound-19
ADAMTSL4-AS1 (TTD) -> PMID27744724-Compound-22
ADAMTSL4-AS1 (TTD) -> PMID27744724-Compound-5
ADAMTSL4-AS1 (TTD) -> TAPOTOCLAX
ADAMTSL4-AS1 (TTD) -> Indole-based analog 1
ADAMTSL4-AS1 (TTD) -> PMID27744724-Compound-4
ADAMTSL4-AS1 (TTD) -> PMID27744724-Compound-6
ADAMTSL4-AS1 (TTD) -> PMID27744724-Compound-13
ADAMTSL4-AS1 (TTD) -> PMID27744724-Compound-20
ADAMTSL4-AS1 (TTD) -> PMID27744724-Compound-23
ADAMTSL4-AS1 (TTD) -> PMID27744724-Compound-28
ADAMTSL4-AS1 (TTD) -> PMID27744724-Compound-29
ADCY1 (inhibitor; GuideToPharmacology) -> ST034307
ADCY10 (inhibitor; GuideToPharmacology) -> KH7
ADCY10 (inhibitor; GuideToPharmacology) -> LRE1
ADCY10 (inhibitor; GuideToPharmacology) -> TDI-11861
ADCY2 (activator; GuideToPharmacology) -> FD1
ADCY5 (activator; GuideToPharmacology) -> FD6
ADCY5 (inhibitor; GuideToPharmacology); ADCY6 (inhibitor; GuideToPharmacology) -> NKY80
ADCYAP1R1 (TTD) -> AMG 301
ADCYAP1R1 (agonist; GuideToPharmacology) -> [125I][AC-HIS1]PACAP-27
ADCYAP1R1 (agonist; GuideToPharmacology); VIPR1 (agonist; GuideToPharmacology); VIPR2 (agonist; GuideToPharmacology) -> PACAP-38
ADCYAP1R1 (agonist; GuideToPharmacology); VIPR1 (agonist; GuideToPharmacology); VIPR2 (agonist; GuideToPharmacology) -> RO 25-1553
ADCYAP1R1 (inhibitor; GuideToPharmacology) -> M65
